HEATR1 (Homo sapiens): relations recorded in curated interaction databases

HEATR1 interacts with AAGAB (BioGRID) [PMID 25416956]; AATF (BioGRID) [PMID 31363146]; ACE2 (BioGRID) [PMID 36057605]; ALDH3A2 (BioGRID) [PMID 26186194, 33961781]; ANLN (BioGRID) [PMID 31586073]; APEX1 (BioGRID) [PMID 34079125]; ARAF (BioGRID) [PMID 34017080]; ARHGAP36 (IntAct/BioGRID) [PMID 32203420]; ARHGEF39 (IntAct/BioGRID) [PMID 32203420]; BCL2L14 (IntAct/BioGRID) [PMID 30833792]; BIRC3 (BioGRID) [PMID 30948266]; BMI1 (BioGRID) [PMID 24457600]; BRD3 (BioGRID) [PMID 30554943]; BRD4 (BioGRID) [PMID 30554943]; BSG (BioGRID) [PMID 33961781]; C18orf21 (IntAct/BioGRID) [PMID 30021884]; CA14 (BioGRID) [PMID 26186194, 33961781]; CBX3 (BioGRID) [PMID 34079125]; CCDC8 (BioGRID) [PMID 24711643]; CCNF (BioGRID) [PMID 33729478, 36114006]; CD244 (BioGRID) [PMID 26186194, 33961781]; CD274 (BioGRID) [PMID 26186194]; CD40 (BioGRID) [PMID 33961781]; CD70 (BioGRID) [PMID 33961781]; CDC42 (BioGRID) [PMID 31871319].
HEATR1 interacts with CDH5 (BioGRID) [PMID 33961781]; CFTR (IntAct) [PMID 36012204]; CHCHD1 (BioGRID) [PMID 32877691]; CIT (BioGRID) [PMID 31586073]; CLEC16A (BioGRID) [PMID 36538041]; CLEC2D (BioGRID) [PMID 33961781]; COMTD1 (BioGRID) [PMID 33961781]; CUL3 (BioGRID) [PMID 35563538]; CUL7 (BioGRID) [PMID 24711643]; DDRGK1 (BioGRID) [PMID 32807901]; DDX23 (BioGRID) [PMID 34079125]; DGCR2 (BioGRID) [PMID 33961781]; DISC1 (IntAct) [PMID 31413325]; DNAJB6 (BioGRID) [PMID 33957083]; DNAJC9 (BioGRID) [PMID 33957083]; DOT1L (BioGRID) [PMID 35850772]; DUSP14 (IntAct/BioGRID) [PMID 28514442, 33961781]; ECT2 (BioGRID) [PMID 31586073]; EED (BioGRID) [PMID 24457600]; EFNB1 (BioGRID) [PMID 33961781]; EGFR (IntAct/BioGRID) [PMID 35384245]; ESR1 (IntAct/BioGRID) [PMID 31527615]; ESR2 (BioGRID) [PMID 29509190]; EXOSC10 (BioGRID) [PMID 29395067]; F2RL1 (BioGRID) [PMID 33961781].
HEATR1 interacts with FAM174A (BioGRID) [PMID 33961781]; FAM234A (BioGRID) [PMID 33961781]; FANCD2 (BioGRID) [PMID 31180492]; FBL (IntAct/BioGRID) [PMID 29568061, 34079125]; FOXB1 (IntAct/BioGRID) [PMID 25609649]; FOXE1 (IntAct/BioGRID) [PMID 25609649]; FOXG1 (IntAct/BioGRID) [PMID 25609649]; FOXH1 (IntAct/BioGRID) [PMID 25609649]; FOXI1 (IntAct/BioGRID) [PMID 25609649]; FOXL1 (IntAct/BioGRID) [PMID 25609649]; FOXQ1 (IntAct/BioGRID) [PMID 25609649]; GFAP (IntAct/BioGRID) [PMID 28514442]; GPR17 (BioGRID) [PMID 33961781]; GPR182 (BioGRID) [PMID 33961781]; GPR45 (BioGRID) [PMID 33961781]; GRSF1 (BioGRID) [PMID 32877691]; GZMH (BioGRID) [PMID 33961781]; H2BC10 (BioGRID) [PMID 34079125]; H2BC4 (BioGRID) [PMID 34079125]; H2BC6 (BioGRID) [PMID 34079125]; H2BC7 (BioGRID) [PMID 34079125]; H2BC8 (BioGRID) [PMID 34079125]; H4C1 (BioGRID) [PMID 30804502]; H4C11 (BioGRID) [PMID 30804502]; H4C12 (BioGRID) [PMID 30804502].
HEATR1 interacts with H4C13 (BioGRID) [PMID 30804502]; H4C14 (BioGRID) [PMID 30804502]; H4C15 (BioGRID) [PMID 30804502]; H4C16 (BioGRID) [PMID 30804502]; H4C2 (BioGRID) [PMID 30804502]; H4C3 (BioGRID) [PMID 30804502]; H4C4 (BioGRID) [PMID 30804502]; H4C5 (BioGRID) [PMID 30804502]; H4C6 (BioGRID) [PMID 30804502]; H4C8 (BioGRID) [PMID 30804502]; H4C9 (BioGRID) [PMID 30804502]; HDAC11 (IntAct/BioGRID) [PMID 23752268]; HIF1A (BioGRID) [PMID 27320910]; HIF1AN (BioGRID) [PMID 26972000]; HLA-B (BioGRID) [PMID 26186194, 33961781]; HLA-C (BioGRID) [PMID 33961781]; HLA-DQB1 (BioGRID) [PMID 33961781]; HS2ST1 (BioGRID) [PMID 33961781]; IFI16 (BioGRID) [PMID 25693804]; IFITM3 (IntAct/BioGRID) [PMID 30833792]; IL2RA (BioGRID) [PMID 33961781]; ILK (BioGRID) [PMID 17353931]; ILVBL (BioGRID) [PMID 33961781]; IQCF1 (BioGRID) [PMID 26186194]; ITGA4 (BioGRID) [PMID 22623428].
HEATR1 interacts with JUN (IntAct) [PMID 25609649]; KIF14 (BioGRID) [PMID 31586073]; KIF20A (BioGRID) [PMID 31586073]; KIF23 (BioGRID) [PMID 31586073]; LAMP3 (IntAct/BioGRID) [PMID 28514442, 33961781]; LGALS9 (BioGRID) [PMID 31995728]; LGR4 (BioGRID) [PMID 24639526]; LMBR1L (BioGRID) [PMID 31073040]; LPCAT2 (BioGRID) [PMID 33961781]; LRRC15 (IntAct/BioGRID) [PMID 28514442, 33961781]; MAGED1 (BioGRID) [PMID 17353931]; MCM2 (BioGRID) [PMID 25963833]; MEN1 (BioGRID) [PMID 35850772]; MFSD4A (BioGRID) [PMID 33961781]; MGARP (BioGRID) [PMID 33961781]; MLNR (BioGRID) [PMID 33961781]; MTMR3 (BioGRID) [PMID 27432908]; MYC (IntAct/BioGRID) [PMID 17353931, 29467282, 36424410]; NAA40 (BioGRID) [PMID 33916271]; NET1 (IntAct/BioGRID) [PMID 32203420]; NIFK (BioGRID) [PMID 34079125]; NLE1 (BioGRID) [PMID 37689310]; NOL11 (BioGRID) [PMID 35271311]; NOP56 (BioGRID) [PMID 34079125]; NPTN (BioGRID) [PMID 33961781].
HEATR1 interacts with NR2C2 (BioGRID) [PMID 30463901]; NTRK1 (BioGRID) [PMID 25921289]; NUP43 (BioGRID) [PMID 37689310]; NUPR1 (BioGRID) [PMID 32780723]; OBSL1 (BioGRID) [PMID 24711643]; OCRL (IntAct) [PMID 25107275]; OPALIN (BioGRID) [PMID 33961781]; P2RX2 (BioGRID) [PMID 33961781]; P2RY10 (BioGRID) [PMID 33961781]; P2RY2 (BioGRID) [PMID 33961781]; P2RY6 (IntAct/BioGRID) [PMID 30833792]; P2RY8 (BioGRID) [PMID 33961781]; PARP1 (BioGRID) [PMID 34079125]; PELO (BioGRID) [PMID 17353931]; PHLPP1 (BioGRID) [PMID 33397691]; PLEKHA4 (BioGRID) [PMID 31091453]; POLR1D (BioGRID) [PMID 35271311]; POLR1E (BioGRID) [PMID 34079125]; POLR1G (BioGRID) [PMID 34079125]; PPARG (BioGRID) [PMID 30699358]; PRAME (BioGRID) [PMID 33961781]; PRC1 (BioGRID) [PMID 31586073]; PROKR1 (BioGRID) [PMID 33961781]; PSMA2 (BioGRID) [PMID 26344197]; PSMA5 (BioGRID) [PMID 26344197].
HEATR1 interacts with PSMB3 (BioGRID) [PMID 26344197]; PSMB8 (BioGRID) [PMID 26344197]; PSMD3 (BioGRID) [PMID 26344197]; PSMD8 (BioGRID) [PMID 26344197]; PTP4A3 (IntAct/BioGRID) [PMID 17353931]; PTPMT1 (BioGRID) [PMID 28675297]; RBM39 (BioGRID) [PMID 28302793]; RHOA (BioGRID) [PMID 31871319]; RHOBTB1 (BioGRID) [PMID 31871319]; RIGI (BioGRID) [PMID 32513696]; RND3 (BioGRID) [PMID 31871319]; RNF2 (BioGRID) [PMID 24457600]; RNF4 (BioGRID) [PMID 29180619]; RPL31 (BioGRID) [PMID 34079125]; RPS24 (BioGRID) [PMID 34079125]; RPS27 (BioGRID) [PMID 33961781]; RPS6 (IntAct/BioGRID) [PMID 29568061, 34079125]; RRP1B (IntAct) [PMID 20926688]; SCN2B (BioGRID) [PMID 26186194]; SELENBP1 (IntAct/BioGRID) [PMID 28514442, 33961781]; SGCA (BioGRID) [PMID 33961781]; SIRT7 (BioGRID) [PMID 22586326]; SKA3 (BioGRID) [PMID 33106477]; SLAMF1 (BioGRID) [PMID 26186194, 33961781]; SLC15A3 (IntAct/BioGRID) [PMID 30833792].
HEATR1 interacts with SLC16A11 (IntAct) [PMID 28666119]; SLC27A2 (IntAct/BioGRID) [PMID 28514442]; SMC6 (IntAct/BioGRID) [PMID 26496610]; SNCA (BioGRID) [PMID 36634849]; SNIP1 (BioGRID) [PMID 30404004]; SNRNP40 (BioGRID) [PMID 37689310]; SOX2 (BioGRID) [PMID 34732716]; SPN (BioGRID) [PMID 33961781]; SRSF3 (BioGRID) [PMID 26344197]; STAU1 (BioGRID) [PMID 29395067]; STIP1 (BioGRID) [PMID 33239621]; STOM (IntAct/BioGRID) [PMID 27173435]; STYK1 (IntAct/BioGRID) [PMID 32707033]; SUZ12 (BioGRID) [PMID 24457600]; TANK (IntAct/BioGRID) [PMID 30561431]; TGOLN2 (BioGRID) [PMID 26186194, 33961781]; TMEM41B (BioGRID) [PMID 30352685]; TMEM9 (BioGRID) [PMID 33961781]; TMEM9B (BioGRID) [PMID 33961781]; TNFRSF9 (BioGRID) [PMID 33961781]; TNFSF13B (IntAct/BioGRID) [PMID 26186194, 30833792]; TPST2 (BioGRID) [PMID 33961781]; TRIM28 (BioGRID) [PMID 29955894, 32068487]; TRIM67 (BioGRID) [PMID 36215168]; TSPYL6 (IntAct/BioGRID) [PMID 28514442, 33961781].
HEATR1 interacts with TTBK1 (IntAct/BioGRID) [PMID 17353931]; UNC93B1 (IntAct/BioGRID) [PMID 30833792]; UPK2 (BioGRID) [PMID 33961781]; UTP15 (BioGRID) [PMID 26344197]; UTP4 (BioGRID) [PMID 34079125]; VAPB (BioGRID) [PMID 33961781]; VCAM1 (IntAct/BioGRID) [PMID 19738201, 22623428]; VCP (BioGRID) [PMID 23383273]; VIPR2 (BioGRID) [PMID 33961781]; VIRMA (BioGRID) [PMID 29507755]; VPS52 (BioGRID) [PMID 25416956]; VSIG1 (BioGRID) [PMID 33961781]; VSIG4 (BioGRID) [PMID 33961781]; VSIG8 (BioGRID) [PMID 33961781]; VSTM1 (BioGRID) [PMID 33961781]; WDR5 (BioGRID) [PMID 33022573]; WDR75 (BioGRID) [PMID 35271311]; XRN1 (BIND/IntAct/BioGRID) [PMID 15231747]; ZC3H18 (BioGRID) [PMID 29298432]; ZNF330 (BioGRID) [PMID 34079125].
HEATR1 is in a complex with NOL11 (IntAct) [PMID 14681455, 22916032, 34516797, 35441050]; UTP15 (IntAct) [PMID 14681455, 22916032, 34516797, 35441050]; UTP4 (IntAct) [PMID 14681455, 22916032, 34516797, 35441050]; WDR43 (IntAct) [PMID 14681455, 22916032, 34516797, 35441050]; WDR75 (IntAct) [PMID 14681455, 22916032, 34516797, 35441050].